muscle contraction
Caenorhabditis elegans, Gene Ontology annotations

A process in which force is generated within muscle tissue, resulting in a change in muscle geometry. Force generation involves a chemo-mechanical energy conversion step that is carried out by the actin/myosin complex activity, which generates force through ATP hydrolysis.

Identifier: GO:0006936
Parent terms: is a muscle system process
Child terms with annotated genes: smooth muscle contraction (1); striated muscle contraction (2)
Aspect: biological process
Evidence codes: IBA biological aspect of ancestor; IEA electronic annotation; IMP mutant phenotype; ISS sequence or structural similarity; TAS traceable author statement

Genes annotated directly (13):
- tni-3 (Troponin I 3): involved in, IMP PMID:15743415; IBA
- pat-10 (EF-hand domain-containing protein): involved in, IMP PMID:9113409
- unc-26 (Synaptojanin): involved in, IMP PMID:2381425
- unc-54 (Myosin-4): involved in, IMP PMID:7151169; IBA; IEA
- myo-5 (MYOsin heavy chain structural genes): involved in, IBA; IEA
- myo-2 (Myosin-2): involved in, ISS; IBA
- twk-18 (TWiK family of potassium channels protein 18): involved in, IMP PMID:8582640
- myo-1 (Myosin-1): involved in, IMP PMID:8244003; IBA
- unc-58 (Potassium channel domain-containing protein;Uncoordinated protein 58): involved in, IMP PMID:8582640
- itr-1 (Inositol 1,4,5-trisphosphate receptor itr-1): involved in, IMP PMID:10499793; IMP PMID:15194811
- gon-14 (HAT C-terminal dimerization domain-containing protein): involved in, IMP PMID:15133127
- jph-1 (Junctophilin-1): involved in, TAS PMID:11708805
- fat-3 (Delta(6)-fatty-acid desaturase fat-3;Fatty acid desaturase domain-containing protein): involved in, IMP PMID:12618397

Genes annotated directly: involved in, IBA (14):
- hcp-2 (HoloCentric chromosome binding Protein)
- lev-11 (Levamisole resistant protein 11;Tropomyosin;Tropomyosin isoforms a/b/d/f;Tropomyosin isoforms c/e)
- mup-2 (Troponin T)
- myo-3 (Myosin-3)
- myo-6 (Myosin motor domain-containing protein;Myosin_tail_1 domain-containing protein)
- nmy-3 (Myosin motor domain-containing protein)
- tmd-2 (Tropomodulin)
- tni-1 (Troponin I 1)
- tni-4 (Troponin I 4)
- tnt-2 (Troponin T)
- tnt-3 (TropoNin T;Troponin T)
- tnt-4 (Troponin T, skeletal muscle)
- unc-27 (Troponin I 2)
- unc-94 (Tropomodulin)

Further genes annotated to more specific terms (3):
- ccb-1 (Guanylate kinase/L-type calcium channel beta subunit domain-containing protein)
- F19C7.8 (SH3 domain-containing protein)
- zyx-1 (Zyxin)
